glucuronosyl-N-acetylglucosaminyl-proteoglycan 4-alpha-N-acetylglucosaminyltransferase activity
Xenopus tropicalis, Gene Ontology annotations

Catalysis of the reaction: 3-O-{[(1->4)-beta-D-GlcA-(1->4)-alpha-D-GlcNAc](n)-(1->4)-beta-D-GlcA-(1->3)-beta-D-Gal-(1->3)-beta-D-Gal-(1->4)-beta-D-Xyl}-L-seryl-[protein] + UDP-N-acetyl-alpha-D-glucosamine = 3-O-{alpha-D-GlcNAc-[(1->4)-beta-D-GlcA-(1->4)-alpha-D-GlcNAc](n)-(1->4)-beta-D-GlcA-(1->3)-beta-D-Gal-(1->3)-beta-D-Gal-(1->4)-beta-D-Xyl}-L-seryl-[protein] + H+ + UDP.

Identifier: GO:0050508
Synonyms: glucuronosyl-N-acetylglucosaminyl-proteoglycan 4-a-N-acetylglucosaminyltransferase activity
Parent terms: is a acetylglucosaminyltransferase activity
Aspect: molecular function
Evidence codes: IEA electronic annotation

Genes annotated directly (2):
- ext1 (exostosin glycosyltransferase 1): enables, IEA
- ext2 (exostosin glycosyltransferase 2): enables, IEA
